Disease: brachydactyly type B1
Species: Danio rerio
Database: Alliance of Genome Resources disease annotations
Description: A brachydactyly characterized by short middle phalanges, rudimentary or absent terminal phalanges and nail aplasia that has material basis in heterozygous mutation in the ROR2 gene on chromosome 9q22.
Identifier: DOID:0110969
Synonyms: BDB; BDB1; brachydactyly, type B
Parent terms: is a brachydactyly; is a genetic disease
Evidence codes: IEA electronic annotation

Associated genes (1):
- ror2 (receptor tyrosine kinase-like orphan receptor 2): implicated via orthology, IEA based on ROR2 (Hsa), Ror2 (Mmu)
